Gene list: rRNA processing (GO:0006364)
Species: Danio rerio
Database: FishEnrichr library GO Biological Process GeneRIF
Set type: genes linked to the term through PubMed papers that mention both

Genes (11):
- ddx46 (DEAD-box helicase 46)
- dkc1 (dyskerin pseudouridine synthase 1)
- gar1 (GAR1 ribonucleoprotein)
- nol9 (nucleolar protein 9)
- nom1 (nucleolar protein with MIF4G domain 1)
- nop10 (NOP10 ribonucleoprotein homolog (yeast))
- pes1 (pescadillo ribosomal biogenesis factor 1)
- rpl3 (ribosomal protein L3)
- sbds (SBDS ribosome maturation factor)
- tp53 (tumor protein p53)
- wdr36 (WD repeat domain 36)
